# phosphatidylinositol-3,5-bisphosphate phosphatase activity

Organism: Drosophila melanogaster
Source: Gene Ontology annotations
Aspect: molecular function
Evidence codes: IBA biological aspect of ancestor; ISS sequence or structural similarity

Catalysis of the reaction: 1-phosphatidyl-1D-myo-inositol 3,5-bisphosphate + H2O = 1-phosphatidyl-1D-myo-inositol phosphate + phosphate.

Genes annotated directly (1):
- Mtmr6 (Myotubularin related protein 6): enables, ISS; IBA

Further genes annotated to more specific terms (5):
- CG6051 (uncharacterized protein)
- mtm (myotubularin)
- FIG4 (FIG4 phosphoinositide 5-phosphatase)
- EDTP (Egg-derived tyrosine phosphatase)
- CG3632 (uncharacterized protein)

Identifier: GO:0106018
Parent terms: is a phosphatidylinositol bisphosphate phosphatase activity
Child terms with annotated genes: phosphatidylinositol-3,5-bisphosphate 5-phosphatase activity (1); phosphatidylinositol-3,5-bisphosphate 3-phosphatase activity (4)
